Organism: Homo sapiens
Source: Harmonizome dataset Reactome Pathways 2014
Set type: pathway

Genes (10):
- IRAK2 (interleukin 1 receptor associated kinase 2)
- MAP3K7 (mitogen-activated protein kinase kinase kinase 7)
- RPS27A (ribosomal protein S27a)
- TAB1 (TGF-beta activated kinase 1 (MAP3K7) binding protein 1)
- TAB2 (TGF-beta activated kinase 1 (MAP3K7) binding protein 2)
- TAB3 (TGF-beta activated kinase 1 (MAP3K7) binding protein 3)
- TRAF6 (TNF receptor associated factor 6)
- UBA52 (ubiquitin A-52 residue ribosomal protein fusion product 1)
- UBB (ubiquitin B)
- UBC (ubiquitin C)

Gene set: IRAK2 mediated activation of TAK1 complex
Link: http://www.reactome.org/PathwayBrowser/#/R-HSA-937042
